Factor: shep (alan shepard)
Organism: Drosophila melanogaster
Source: GTRD 18.06 (part 2 of 2)
Method: at least one ChIP-seq meta-cluster of the factor in the promoter, -1000 to +100 bp from the transcription start site

Bound genes, continued:
hid, Hil, HINT1, HipHop, Hipk, HIPP1, His3.3B, His3:CG33866, His4r, HisRS, Hk, Hmbs, Hmgcr, HmgD, Hml, Hmu, Hnf4, Ho, hoe1, hook, how, HP4, HP5, Hph, hppy,
HPS1, HPS4, Hr3, Hr39, Hr96, Hrb27C, Hrb87F, Hrb98DE, Hrd3, hrm, hry, Hs2st, Hs6st, Hsc70-3, Hsc70-4, Hsc70-5, Hsepi, Hsf, Hsl, Hsp110, Hsp22, Hsp23, Hsp26, Hsp27, Hsp68,
Hsp70Ab, Hsp83, hth, htk, htl, HtrA2, hts, Hus1-like, hwt, Hydr1, Hydr2, Hyls1, hyx, hzg, Ice1, Icmt, ics, idc, Idgf3, Idgf6, Idh, Idh3a, Idh3g, ifc, Ifrd1,
IFT46, IKKbeta, IKKepsilon, IleRS, imd, Iml1, Imp, ImpL2, inaE, inc, Indy, Ing5, Ino80, Inos, INPP5E, InR, insc, IntS10, IntS11, IntS2, IntS3, IntS6, Invadolysin, Inx2, Inx3,
Ip259, IP3K1, IP3K2, Ip6k, Ipk2, iPLA2-VIA, Ir60b, Irbp18, Irc, Ire1, Irk1, Irp-1A, Irp-1B, IscU, Iswi, ITP, Itpr, ix, janA, janB, jar, jdp, Jheh1, Jheh2, JhI-21,
JhI-26, jigr1, JIL-1, jim, jing, JMJD4, JMJD6, JMJD7, jtb, JTBR, jumu, Jupiter, jvl, Kah, Kal1, Kap-alpha3, Karl, Karybeta3, Kat60, kat80, kay, Kaz, KdelR, Kdm2, Kdm3,
Kdm4B, kdn, Kdsr, Keap1, kek1, kek4, kel, ken, Khc, Khc-73, kibra, Kif3C, kipf, kirre, kis, klar, KLHL18, Klp10A, Klp31E, Klp3A, Klp98A, klu, Kmn1, Kmn2, kmr,
ko, koi, KP78a, KP78b, Kpc1, Kr-h1, kra, kraken, Krn, KrT95D, krz, ksr, kst, Kua, kud, kune, kuz, kz, l(1)G0196, l(1)G0289, l(1)G0320, l(2)05287, l(2)05714, l(2)09851, l(2)37Cb,
l(2)37Cd, l(2)dtl, l(2)gd1, l(2)k01209, l(2)k05819, l(2)k09848, l(2)k09913, l(2)k10201, l(2)k14505, l(3)04053, l(3)05822, l(3)07882, l(3)72Dn, l(3)73Ah, l(3)neo38, l(3)psg2, L2HGDH, La, Lac, lace, lama, Lamp1, Lamtor3, Lamtor5, LanA,
LanB1, LanB2, lap, Lap1, Lar, lark, larp, Larp4B, Lasp, lawc, lbk, LBR, Ldh, lds, Leash, Letm1, LeuRS-m, lgs, lili, lilli, lin-52, Lint-1, Liprin-beta, Lis-1, Lk6,
lmgA, lmgB, Lmpt, lncRNA:CR13130, lncRNA:CR30055, lncRNA:CR31044, lncRNA:CR32027, lncRNA:CR32582, lncRNA:CR33963, lncRNA:CR34335, lncRNA:CR41257, lncRNA:CR42549, lncRNA:CR42646, lncRNA:CR42657, lncRNA:CR42794, lncRNA:CR42862, lncRNA:CR42874, lncRNA:CR43130, lncRNA:CR43242, lncRNA:CR43256, lncRNA:CR43287, lncRNA:CR43301, lncRNA:CR43399, lncRNA:CR43475, lncRNA:CR43493,
lncRNA:CR43496, lncRNA:CR43611, lncRNA:CR43626, lncRNA:CR43644, lncRNA:CR43650, lncRNA:CR43651, lncRNA:CR43654, lncRNA:CR43685, lncRNA:CR43704, lncRNA:CR43765, lncRNA:CR43837, lncRNA:CR43857, lncRNA:CR43883, lncRNA:CR43899, lncRNA:CR43900, lncRNA:CR43907, lncRNA:CR43945, lncRNA:CR43958, lncRNA:CR43963, lncRNA:CR43995, lncRNA:CR44056, lncRNA:CR44092, lncRNA:CR44103, lncRNA:CR44129, lncRNA:CR44149,
lncRNA:CR44172, lncRNA:CR44206, lncRNA:CR44276, lncRNA:CR44281, lncRNA:CR44294, lncRNA:CR44339, lncRNA:CR44379, lncRNA:CR44392, lncRNA:CR44409, lncRNA:CR44417, lncRNA:CR44440, lncRNA:CR44441, lncRNA:CR44498, lncRNA:CR44544, lncRNA:CR44556, lncRNA:CR44589, lncRNA:CR44619, lncRNA:CR44620, lncRNA:CR44662, lncRNA:CR44712, lncRNA:CR44720, lncRNA:CR44721, lncRNA:CR44727, lncRNA:CR44728, lncRNA:CR44733,
lncRNA:CR44749, lncRNA:CR44758, lncRNA:CR44762, lncRNA:CR44763, lncRNA:CR44784, lncRNA:CR44809, lncRNA:CR44814, lncRNA:CR44825, lncRNA:CR44831, lncRNA:CR44908, lncRNA:CR44938, lncRNA:CR44966, lncRNA:CR44994, lncRNA:CR44999, lncRNA:CR45018, lncRNA:CR45054, lncRNA:CR45165, lncRNA:CR45168, lncRNA:CR45181, lncRNA:CR45183, lncRNA:CR45187, lncRNA:CR45196, lncRNA:CR45201, lncRNA:CR45212, lncRNA:CR45221,
lncRNA:CR45234, lncRNA:CR45243, lncRNA:CR45352, lncRNA:CR45355, lncRNA:CR45363, lncRNA:CR45433, lncRNA:CR45472, lncRNA:CR45478, lncRNA:CR45517, lncRNA:CR45530, lncRNA:CR45568, lncRNA:CR45595, lncRNA:CR45637, lncRNA:CR45639, lncRNA:CR45643, lncRNA:CR45650, lncRNA:CR45668, lncRNA:CR45793, lncRNA:CR45805, lncRNA:CR45808, lncRNA:CR45820, lncRNA:CR45914, lncRNA:CR45962, lncRNA:CR46006, lncRNA:CR46036,
lncRNA:CR46075, lncRNA:CR46085, lncRNA:CR46090, lncRNA:CR46204, lncRNA:CR46257, lncRNA:CR46258, lncRNA:CR46268, lncRNA:CR46499, lncRNA:Hsromega, lncRNA:let7C, lncRNA:marge, lncRNA:roX2, Lnpk, loco, loj, lok, lola, lolal, Lon, lost, Lpin, LpR2, lqf, lqfR, Lrch,
LRP1, Lrp4, LRR, Lrr47, Lrrk, Lsd-2, LSm1, LSm3, LSm7, lt, luna, lz, m-cup, M1BP, M6, mAcon1, Mad, Madm, Maf1, Magi, MagR, magu, mahe, mal, Mal-A5,
mam, mamo, Map205, Map60, MAPk-Ak2, Mapmodulin, Marf, Marf1, mask, Mat89Ba, Mau2, Max, mbc, MBD-like, MBD-R2, mbf1, mbl, mbm, mbo, Mbs, Mcad, Mccc2, Mcm2, Mcm3, MCTS1,
MCU, Mdh1, mdu, mdy, me31B, Mec2, MED1, MED10, MED15, MED17, MED18, MED19, MED21, MED23, MED25, MED26, MED27, MED30, MED31, MED4, MED7, MED8, MED9, Megf8, mei-41,
mei-P26, mei-S332, mei-W68, Meics, meigo, Mekk1, melt, Meltrin, Men, Men-b, MESK2, MESR3, MESR4, MetRS, Mettl3, Mettl5, mew, mfas, Mfe2, mfr, mfrn, MFS10, MFS14, MFS15, MFS16,
MFS17, MFS18, MFS3, Mgat2, mgl, Mgtor, Mhcl, mi, mib1, mib2, Mic26-27, Mical, MICAL-like, milt, mip120, mip130, mip40, miple2, mir-14, mir-2496, mir-2501, mir-279, mir-282, mir-2a-1, mir-2a-2,
mir-2b-2, mir-308, mir-4918, mir-4942, mir-4949, mir-4955, mir-4968, mir-4974, mir-4975, mir-4985, mir-8, mir-9374, mir-9377, mir-9380, mir-9384, mir-966, mir-986, Miro, mirr, Mis12, Mitf, Mitofilin, Mkk4, Mkp3, Mkrn1,
Mks1, mld, mle, mlt, Mmp1, Mmp2, Mms19, mms4, mmy, Mnat9, mnd, MnM, Mnr, Mnt, Mob2, Moca-cyp, Mocs1, Mocs2A, Mocs2B, mod, mod(mdg4), Moe, mol, Mondo, moody,
mop, mor, MP1, Mpv17, mrj, Mrm2, MRP, Mrp4, mRpL11, mRpL16, mRpL17, mRpL20, mRpL21, mRpL23, mRpL24, mRpL27, mRpL28, mRpL3, mRpL33, mRpL34, mRpL35, mRpL37, mRpL4, mRpL42, mRpL43,
mRpL44, mRpL47, mRpL49, mRpL55, mRpL9, mRpS10, mRpS11, mRpS18B, mRpS21, mRpS22, mRpS23, mRpS24, mRpS26, mRpS29, mRpS31, mRpS6, mRpS7, mrt, Mrtf, ms(3)K81, msb1l, MSBP, Msh6, msi, msl-1,
msn, Msp300, msps, MsrA, mst, Mst85C, MTA1-like, Mtap, mtd, MTF-1, mtgo, mth, mthl1, mthl15, mthl5, mthl8, Mtl, mTor, Mtp, Mtpalpha, Mtpbeta, Mtr4, mts, mub, muc,
mud, Mur2B, mura, Muted, Mvb12, Mvd, Mvk, Mvl, mxt, Myb, Mybbp1A, Myc, myo, Myo31DF, Myo95E, MYPT-75D, mys, Mys45A, Myt1, N, Naa30A, Nab2, nac, Nacalpha, nAChRbeta3,
NaCP60E, Nadk1a, Nagk, Nak, nan, Naprt, NAT1, Naus, Naxd, Naxe, Nbr, nbs, Ncc69, nclb, ncm, Ncoa6, ND-20, ND-24, ND-39, ND-49, ND-51, ND-AGGG, ND-ASHI, ND-MLRQ, ND-MNLL,
ND-MWFE, ND-SGDH, Ndae1, Ndfip, NdufA3, NdufV3, neb, nebu, Nedd4, nej, Nek2, NELF-B, Nelf-E, Nemp, Neos, Nepl19, Nepl20, nero, nes, nesd, net, NetA, NetB, neur, Nf-YC,
NFAT, Nhe2, Nhe3, NHP2, NijA, NimC3, Nin, ninaG, NiPp1, Nipped-A, Nipped-B, nito, NK7.1, NKAIN, nkd, NLaz, Nmd3, Nmda1, nmdyn-D7, nmo, Nmt, Nnp-1, Noa36, noc, Noc1,
Noc2, noi, Non1, Non2, nonA, nonA-l, Nop10, Nop17l, norpA, Nost, Not1, Not3, Npc1a, Npc2a, Nrg, Nrt, nrv1, Ns1, Ns2, NSD, Nse4, Nt5a, Nt5b, Nt5c, Ntan1,
ntc, Ntf-2, NTPase, Nuak, Nubp2, Nubpl, NUCB1, nudC, nuf, Nuf2, Nulp1, numb, Nup107, Nup133, Nup154, Nup35, Nup37, Nup43, Nup58, Nup75, Nup93-1, Nup93-2, Nup98-96, Nurf-38, nxf2,
Nxf3, Nxt1, oaf, Oat, Oatp30B, Oatp74D, Oda, Ogdh, ohgt, olf186-M, olf413, omd, ome, Opa1, Or71a, Or88a, Orai, Orct, orion, ORMDL, osa, Oseg1, osi, osp, otk,
out, ova, oxt, p, p115, p120ctn, p130CAS, p23, p38a, p38b, P58IPK, P5cr-2, pAbp, pad, Paics, pain, Paip1, Paip2, Pak, Pak3, Pal1, PAN3, papi, PAPLA1, par-1,
par-6, Parp1, pasi1, path, Patsas, pav, Pax, Pbgs, pbl, Pbp95, PCB, Pcf11, Pcl, PCNA, pcs, PDCD-5, Pdcd4, Pde11, Pde8, pdgy, Pdhb, Pdk1, pdm3, Pdp, Pdrg1,
Pdss2, peb, Pef, pelo, Pep, Pepck1, Peritrophin-A, pes, Pex1, Pex10, Pex11ab, Pex11c, Pex12, Pex13, Pex14, Pex16, Pex3, Pex6, Pez, Pfas, Pfdn2, Pfdn4, Pfrx, Pgant1, Pgant3,
Pgant35A, Pgant5, Pgant6, Pgant9, PGAP1, PGAP2, PGAP3, Pgd, Pgk, Pgls, Pgm1, Pgm2a, PGRP-LC, PGRP-LD, PGRP-LE, PGRP-LF, ph-d, ph-p, PH4alphaEFB, Phax, Phb2, Phf5a, PhKgamma, pho, phr,
phr6-4, Phs, Phyhd1, PI31, Pi3K59F, Pi3K68D, Pi3K92E, pic, pico, pie, Piezo, PIG-F, PIG-G, PIG-H, PIG-K, PIG-L, PIG-N, PIG-P, PIG-Q, PIG-T, pigs, Pih1D1, pim, Pino, pins,
PIP4K, Pis, Pisd, pita, Pits, Pitslre, pix, pk, Pka-C1, Pka-R2, pkaap, Pkn, Plap, Pld3, PlexA, PlexB, Pli, pll, Plod, Plp, plum, PMCA, Pmi, Pmm2, Pngl,
Pnn, PNPase, pnr, pns, pnt, pnut, PNUTS, poe, PolD2, PolD3, POLDIP2, PolE4, PolG2, PolQ, Polr1D, Polr1F, Polr2A, Polr2B, Polr2C, Polr2F, Polr2H, Polr2I, Polr2J, Polr2K, Polr3B,
Polr3E, Polr3F, Polr3G, PolZ1, PolZ2, pont, Pop4, por, porin, POSH, Pp2B-14D, Pp2C1, Ppa, Ppcdc, PpD3, ppk29, ppk5, PpN58A, PPO3, PPP1R15, pr, prage, PRAS40, pre-mod(mdg4)-AA, pre-mod(mdg4)-AB,
pre-mod(mdg4)-AD, pre-mod(mdg4)-AE, pre-mod(mdg4)-B, pre-mod(mdg4)-C, pre-mod(mdg4)-E, pre-mod(mdg4)-G, pre-mod(mdg4)-H, pre-mod(mdg4)-I, pre-mod(mdg4)-J, pre-mod(mdg4)-K, pre-mod(mdg4)-L, pre-mod(mdg4)-N, pre-mod(mdg4)-O, pre-mod(mdg4)-P, pre-mod(mdg4)-T, pre-mod(mdg4)-U, pre-mod(mdg4)-V, pre-mod(mdg4)-W, pre-mod(mdg4)-X, pre-mod(mdg4)-Y, pre-mod(mdg4)-Z, Prestin, prg, primo-1, PRL-1,
prod, promL, ProRS-m, pros, Prosalpha4, Prosalpha5, Prosalpha6, Prosalpha7, Prosap, Prosbeta1, Prosbeta6, Prosbeta7, Prp18, Prp19, Prp3, Prp31, Prp39, Prp6, Prps, Prtl99C, Prx2, Prx4, Prx6a, Prx6b, ps,
Psa, Psc, Psf1, Psf3, psidin, psq, pst, ptc, Pten, pths, Ptip, Ptp10D, Ptp4E, Ptp52F, Ptp69D, Ptp99A, Ptpa, Ptpmeg, Ptpmeg2, PTPMT1, puc, pum, puml, Pur-alpha, Pura,
Pus10, put, Pvf2, Pvf3, Pvr, px, pxb, pyd, PyK, pyr, Pyroxd1, pyx, qkr54B, qkr58E-3, qm, Qsox1, qtc, r, r2d2, Rab1, Rab14, Rab18, Rab3-GAP, Rab32, Rab39,
Rab4, Rab40, Rab5, Rab9, Rabex-5, RabGGTa, RabGGTb, RabX1, Rac1, Rac2, Rack1, Rad23, rad50, Rala, RalGPS, Ran, Ranbp16, RanBPM, RanGAP, Rap1, Rap2l, RapGAP1, ras, RasGAP1, raskol,
rasp, Rassf, RASSF8, Rat1, rau, Ravus, raw, Rb97D, Rbbp5, Rbcn-3B, Rbf, Rbf2, Rbfox1, Rbp1, Rbp1-like, Rbp6, Rbsn-5, Rcd-1, Rcd2, Rchy1, rdgB, rdgBbeta, Rdh1, rdog, rdx,
Reck, RecQ4, RecQ5, Reepl1, Ref1, REG, Rel, Remo, rempA, Reph, Reps, rept, REPTOR, REPTOR-BP, retm, Rev1, Rfk, rg, Rgk1, Rgl, rgn, rgr, Rhau, rhea, Rheb,
rho, rho-7, Rho1, RhoGAP15B, RhoGAP18B, RhoGAP19D, RhoGAP68F, RhoGAP71E, RhoGAP92B, RhoGAP93B, RhoGDI, RhoGEF2, RhoGEF3, RhoGEF4, RhoL, RhoU, Rhp, Ric, ric8a, Rich, Rim2, rin, Rint1, RIOK2, Rip11,
Ripalpha, rl, RluA-1, Rm62, Rme-8, RN-tre, RNASEK, RNaseMRP:RNA, RNaseZ, Rnb, Rnf11, rngo, Rnp4F, RnpS1, RnrL, RnrS, robo2, Rok, rols, Root, Ror, rost, row, RPA1, Rpe,
Rph, rpk, RpL10, RpL10Ab, RpL11, RpL12, RpL13A, RpL14, RpL15, RpL18, RpL18A, RpL19, RpL21, RpL22, RpL23, RpL24, RpL24-like, RpL26, RpL27, RpL27A, RpL28, RpL29, RpL3, RpL30, RpL31,
RpL32, RpL34a, RpL35, RpL35A, RpL36, RpL36A, RpL37-1, RpL37A, RpL38, RpL39, RpL4, RpL40, RpL41, RpL5, RpL6, RpL7, RpL7-like, RpL7A, RpL8, RpL9, RpLP0, RpLP0-like, RpLP1, Rpn1, Rpn11,
Rpn13, Rpn5, Rpn6, Rpn8, Rpn9, Rpp14a, Rpp20, rpr, RpS10a, RpS10b, RpS11, RpS13, RpS14b, RpS15, RpS15Aa, RpS16, RpS17, RpS19a, RpS19b, RpS2, RpS20, RpS23, RpS26, RpS27, RpS27A,
RpS28b, RpS3A, RpS4, RpS5a, RpS6, RpS7, RpS8, RpS9, Rpt1, Rpt6, Rrp1, Rrp42, Rrp46, Rrp47, Rrp5, Rrp6, Rsbp15, Rsf1, rst, rswl, rt, Rtca, Rtel1, RtGEF, Rtnl1,
rumi, rut, rux, S, S6KL, Sac1, Saf-B, Saf6, SAK, Sam-S, SamDC, Samuel, san, sano, Sap-r, Sap130, Sara, Sarm, sax, sba, Sbat, sbb, sbr, Sc2, SC35,
SCaMC, SCAP, scat, SCCRO4, sced, scf, Scgbeta, schlank, Sclp, SCOT, ScpX, scra, scramb2, scrib, Scsalpha1, Scsalpha2, ScsbetaA, scyl, sd, Sdc, SdhA, SdhC, sdk, sdt, sea,
Sec13, Sec16, Sec20, Sec23, Sec24CD, Sec3, Sec31, Sec5, Sec6, Sec61alpha, Sec61beta, Sec61gamma, Sec63, Sec8, SecS, sei, sel, SelT, Sem1, Sema1a, Sema1b, Sema2b, Sema5c, Septin1, Septin4,
Septin5, Serinc, SerRS, sesB, Sesn, Set1, Set8, sev, SF1, SF2, Sf3a1, Sf3a2, Sf3b3, Sf3b6, sfl, Sfmbt, Sfp26Ad, Sfxn1-3, Sfxn2, Sgf29, sgg, sgl, sgll, Sgt, SH3PX1,
Shark, Shc, shd, shep, shf, shg, shi, Shmt, shn, shop, shot, Shrm, shv, sicily, sick, side-VII, sigmar, Sik3, sima, simj, Sin1, Sin3A, sip2, Sirt1, Sirt2,
Sirt6, Sirup, siz, Sk2, skd, Ski6, SKIP, SkpB, sktl, sky, Slc25A46a, Slc45-1, SLC5A11, Slh, sli, Slik, slim, Slip1, SLIRP1, SLIRP2, Slmap, slv, slx1, sm, smash,
SmB, SMC1, SMC2, SMC5, SMC6, SmD1, smg, smid, smp-30, Sms, SMSr, Smyd3, Smyd4-4, sn, Snap24, Snap29, sncRNA:157, sncRNA:204, sncRNA:641, SNF4Agamma, sno, Snoo, snoRNA:185, snoRNA:229, snoRNA:291,
snoRNA:gcl-a, snoRNA:M, snoRNA:Me18S-A1576, snoRNA:Me18S-A425, snoRNA:Me18S-A469, snoRNA:Me18S-C1096, snoRNA:Me18S-C1366, snoRNA:Me18S-C1831, snoRNA:Me18S-C1968, snoRNA:Me18S-C419, snoRNA:Me18S-G1620, snoRNA:Me28S-A1322, snoRNA:Me28S-A1666a, snoRNA:Me28S-A2113, snoRNA:Me28S-A2634a, snoRNA:Me28S-A2634b, snoRNA:Me28S-A2634c, snoRNA:Me28S-A3407a, snoRNA:Me28S-A774a, snoRNA:Me28S-A774b, snoRNA:Me28S-A982a, snoRNA:Me28S-C2645a, snoRNA:Me28S-C2645b, snoRNA:Me28S-C2645c, snoRNA:Me28S-C3227a,
snoRNA:Me28S-C3227b, snoRNA:Me28S-G2173, snoRNA:Me28S-G3081a, snoRNA:Me28S-G3253, snoRNA:Me28S-G3255a, snoRNA:Me28S-G980, snoRNA:Me28S-U1848, snoRNA:Me28S-U2134a, snoRNA:Me28S-U2134b, snoRNA:Or-aca2, snoRNA:Or-aca4, snoRNA:Or-aca5, snoRNA:Or-CD11a, snoRNA:Or-CD11b, snoRNA:Or-CD11c, snoRNA:Or-CD8, snoRNA:Psi18S-1086, snoRNA:Psi18S-1295, snoRNA:Psi18S-1377a, snoRNA:Psi18S-525a, snoRNA:Psi18S-525b, snoRNA:Psi18S-525c, snoRNA:Psi18S-640a, snoRNA:Psi18S-920, snoRNA:Psi28S-1175a,
snoRNA:Psi28S-2179, snoRNA:Psi28S-2444, snoRNA:Psi28S-2562, snoRNA:Psi28S-2626, snoRNA:Psi28S-2648, snoRNA:Psi28S-2949, snoRNA:Psi28S-2996, snoRNA:Psi28S-3308, snoRNA:Psi28S-3327a, snoRNA:Psi28S-3342, snoRNA:SC35-a, snoRNA:SC35-b, snoRNA:U14:30Ea, snoRNA:U14:30Eb, snoRNA:U3:9B, snoRNA:U49:66Da, snoRNA:U49:66Db, Snp, sNPF, Snr1, Snrk, snRNA:LU, snRNA:U11, snRNA:U12, snRNA:U1:95Ca,
snRNA:U2:34ABc, snRNA:U4:39B, snRNA:U5:34A, snRNA:U5:35D, snRNA:U5:63BC, snRNA:U7, snRNP-U1-70K, snRNP-U1-C, SNRPG, sns, Snup, Snx21, Snx27, Snx3, Socs36E, Sod1, Sod2, Sodh2, sog, sol, solo, Son, sotv, Sox100B, Sox14,
Sp7, SPARC, spas, Spase22-23, spdo, SpdS, Spec2, spel1, spen, Spf30, Spf45, spg, spi, spict, spidey, spin, spir, spirit, Spn, spn-A, spn-B, Spn27A, Spn28Dc, Spn42Da, Spn42Db,
Spn42Dc, Spn42Dd, Spn88Ea, Spn88Eb, SPoCk, Spp, Spred, spri, sprt, Sps2, Spt-I, spt4, Spt6, Sptr, Sptz, spz, sqd, sqh, Sqor, squ, sqz, sr, sra, Src42A, Src64B,
SREBP, Srlp, srp, Srp19, Srp54, Srp54k, Srp68, Srp72, SrpRbeta, srw, Sry-alpha, Sry-beta, Sry-delta, Ssdp, Ssl1, ssp2, SsRbeta, Ssrp, sstn, St3, sta, stai, Stam, Stat92E, stck,
step, stg, sti, Sting, Stlk, Strip, Stt3A, Stt3B, STUB1, sturkopf, stx, sty, Su(fu), Su(H), su(Hw), Su(Tpl), Su(var)2-10, Su(var)2-HP2, Su(var)3-7, Su(z)2, subdued, Sugb, Sulf1, Sumo, Sur,
Sur-8, Surf6, sut1, SuUR, Svil, svr, sw, swa, Swip-1, swm, sws, sxc, Sxl, Syb, Syn1, Synd, Synj, Syp, Syx1A, Syx4, Syx5, Tab2, tacc, Taf1, Taf12,
Taf13, TAF1B, TAF1C-like, Taf2, Taf3, Taf4, Taf5, Taf6, Taf7, Taf8, tai, Tailor, Taldo, tamo, Tango11, Tango14, Tango2, Tango4, Tango6, Tap42, tapas, Tapdelta, tara, Targ1, Targ2,
Tasp1, tay, tbc, Tbc1d22, TBC1d7, Tbc1d8-9, Tbcb, Tbh, TBPH, Tcs5, Tcs6, Tctp, Tdg, Tdrd3, tea, tefu, Teh2, temp, Ten-a, Ten-m, Tep2, Tep3, Tep4, Tes, Tet,
tex, Tfb1, Tfb5, TfIIA-L, TfIIB, TfIIEalpha, TfIIS, Tgi, tgo, TH1, THADA, tHMG2, tho2, Thor, ThrRS, Tif-IA, Tig, Tim10, Tim17b, Tim23, Tim9a, Timp, Tina-1, tinc, tipE,
Tis11, tkv, Tl, Tlk, Tm1, Tmem214, Tmep, tmod, Tmtc1, Tmtc4, Tmx3, tna, Tnks, Tnpo, Tob, Toll-7, Tollo, Tom7, Top1, Top2, Top3beta, tou, TP53INP, Tpc1, Tpi,
TppII, Tpr2, Tpst, Traf4, tral, trc, Treh, trem, Trf2, Trf4-1, Trim9, trio, Trm1, Trm7-32, Trm7-34, Trmt6, Trmt61, tRNA:Arg-ACG-1-3, tRNA:Asp-GTC-1-4, tRNA:Cys-GCA-1-1, tRNA:Cys-GCA-1-2, tRNA:Cys-GCA-1-3, tRNA:Gln-TTG-2-1, tRNA:Glu-TTC-1-4, tRNA:Gly-GCC-1-6,
tRNA:His-GTG-1-2, tRNA:His-GTG-1-3, tRNA:Leu-TAA-2-1, tRNA:Lys-CTT-1-11, tRNA:Lys-CTT-1-12, tRNA:Pro-CGG-2-3, tRNA:Ser-TGA-1-1, tRNA:Ser-TGA-2-1, tRNA:Trp-CCA-2-2, tRNA:Trp-CCA-2-6, tRNA:Tyr-GTA-1-7, tRNA:Tyr-GTA-1-8, tRNA:Val-TAC-1-1, trol, Trp1, Trpm, TrpRS, TrpRS-m, trr, Trs33, trsn, trx, Trx2, Trxr1, Tsf2,
Tsp39D, Tsp42Ed, Tsp42Ee, Tsp42Ef, Tsp42El, Tsp5D, Tsp66E, Tspo, tsr, tst, tsu, Ttc7, Ttd14, tth, ttk, TTLL12, TTLL5, ttm50, tty, tub, tud, Tudor-SN, tum, Tusp, TwdlU,
tweek, twf, twin, tws, twz, tyn, TyrRS, U2af50, U4-U6-60K, Uba1, Uba3, Ubc4, UbcE2M, Ube4B, Ubi-p5E, Ubi-p63E, ubl, Ubr1, Ubr3, Ufl1, Ufsp1, Ugalt, Ugt302C1, Ugt316A1, Ugt35C1,
Ugt37D1, Ugt49B1, Ugt50B3, Uhg1, Uhg2, Uhg3, Uhg4, Uhg5, Uhg8, Ulp1, unc-104, Unc-115a, unc-119, unc-5, Unc-76, Unc50, uncNacbeta, Unr, Upf1, UQCR-11, UQCR-14, UQCR-6.4, UQCR-C2, UQCR-Q, uri,
ush, usp, Usp12-46, Usp14, Usp15-31, Usp2, Usp20-33, Usp30, Usp39, Usp47, Usp7, Usp8, Utx, Uvrag, Uxt, uzip, ValRS, Vamp7, vap, vari, vas, velo, Veneno, ver, vg,
Vha100-1, Vha100-2, Vha13, Vha16-1, Vha26, Vha36-1, Vha55, Vha68-1, Vha68-2, VhaM9.7-b, VhaPPA1-1, VhaSFD, viaf, vig2, vimar, Vinc, vir, vir-1, vkg, vlc, vn, vnc, Vps11, Vps13, Vps16A,
Vps2, Vps20, Vps33B, Vps36, Vps45, Vps52, Vps60, Vps8, vri, Vrp1, vsg, Vsp37A, Vsx1, Vta1, vtd, Vti1a, wake, wal, wap, waw, wda, wdb, wde, Wdfy2, wdn,
wdp, Wdr24, Wdr37, Wdr59, Wdr62, Wdr92, wech, Wee1, wfs1, wgn, whd, wit, wkd, wnd, Wnt5, wrd, WRNexo, wts, wuho, wun, wun2, x16, xit, Xpc, Xpd,
XRCC1, Xrp1, yata, yem, Yeti, yin, yip2, yki, YME1L, Ypel, yrt, Ythdc1, ytr, yuri, z, Z600, Zaf1, ZAP3, Zasp52, Zcchc7, zda, Zdhhc8, zetaCOP, zf30C, zfh1,
zfh2, Zfrp8, Zif, Zip102B, Zip99C, Zir, Ziz, ZnT41F, ZnT49B, ZnT63C, ZnT77C, ZnT86D, zormin, zpg, Zw, Zw10, Zyx
